PRKG1 (Homo sapiens): relations recorded in MSigDB transcription factor motif sets

PRKG1 has its expression controlled by ATF2; CEBPA; HLF; LHX3; NFIL3; POU2F1.